Organism: Homo sapiens
Source: Harmonizome dataset TISSUES Text-mining Tissue Protein Expression Evidence Scores
Set type: tissue
Association: protein-tissue associations from automated text-mining of biomedical literature
Measurement: association by text-mining

Genes (1106):
PDGFB, EDN1, GUCY2C, NPR1, TAGLN, AKT1, EDNRA, KNG1, NOS3, NOX1, NPPA, MYH11, MYOCD, FGF2, TGFB1, NOTCH3, MYLK, MMP2, NOTCH4, DECR1, IL1B, ACE, MAPK3, JUN, DNAH8,
APOE, PCNA, FN1, INS, SRF, CALD1, ELN, IGF1, SRC, ADM, FOS, PDGFA, CALM3, CALM2, CALM1, REN, SPP1, AGTR1, NPPC, MMP9, CCND1, SOD2, CCL2, NOX4, PPARG,
CSN3, TNF, HMOX1, KCNMA1, PDGFRB, KCNJ8, SMTN, PPP1R12A, PDE5A, CYBA, PSMC6, CDK2, HBEGF, PTGS2, SERPINE1, ADCY2, AVP, CAT, RAC1, RAC3, NOS2, PPP1R14A, F2R, FGF1, THBS1,
VCAM1, CDKN1A, MGP, NR3C2, AOC2, CDK4, TRPC6, EGR1, PTGIR, LDLR, EGFR, F3, PRKG1, MAPK14, MBTPS1, UTS2, CDKN1B, TRPC1, NPR3, GAS6, JAK2, MYL12A, CASP3, LOX, PXN,
CAV1, MEOX2, EDN3, TP53, ESR1, MGAM, PLG, IL6, VEGFA, AAAS, PLA2G1B, RUNX2, NFKBIA, PURB, CALCA, VCL, MYLK3, IGF1R, KLF5, AOC3, TBXA2R, ABCC8, SEBOX, STAT3, PLCG1,
GJA1, MTOR, OLR1, HMGCR, GLB1, BGN, MAPK8, ICAM1, SMAD2, CNN1, NPY, RGS2, PPARA, PTH, TIMP2, TNFRSF11B, PTPN11, ALPL, CTH, SLC8A1, CREG1, IRS1, KCNJ11, PTHLH, CREB1,
ALPG, CLCN3, CSRP2, ALPP, CCN2, VASP, TIMP1, BMP2, PLAT, RPS6KB1, TPM1, AXL, AKR1B1, TAC1, ZHX2, MMP1, ATP2B1, AHSG, MIR145, SMAD3, CRIP2, PLAU, BAX, MSX2, NFAT5,
S1PR2, VCAN, P2RY2, ACTA2, STIM1, EDNRB, KLF4, SCARB1, PGF, KCNA5, AGT, NOTCH1, TRPM7, RYR1, PDE3A, ORAI1, ADRA1B, ROCK2, CD36, ESR2, VWF, ATP6AP2, ROCK1, TRPC3, SCARB2,
PTPN3, PDE4A, PTK2B, PTGIS, ANXA5, GJA4, CD47, ACTG1, CYP2J2, KCNMB1, JAG1, GATA6, HABP2, TNC, SMPD2, IL1A, INSR, TRPM4, TRPC4, BDKRB1, PLN, GNAQ, RGS5, MYL6, TGFBR1,
ALB, MFN2, STAT1, DNTT, DCN, HBA2, ACTB, MMP14, NOX5, PLCL1, GPER1, HBA1, KCNN4, ADAMTS7, FLT1, ORAI3, AGER, KCNQ5, TBXAS1, TLR4, AIF1, GIT1, CRP, FGFR1, PLA2G4A,
TFPI, PTGS1, MPRIP, HIF1A, UTS2R, BMPR2, B3GALT4, CMA1, BGLAP, KL, ROCK1P1, ITPR1, CALCRL, P2RX1, DNM2, ATP2A2, ILK, HEY2, ADRA1D, PPIA, TRPC5, PDGFRA, TIMP3, RAC2, AGTRAP,
MRTFB, ANG, RBPJ, APLNR, SLC25A16, ACE2, PTK2, TGFBR2, TMEM38A, PTGDS, RAMP2, RAMP1, HRAS, VIP, GRB2, EIF2AK3, CD44, KCNA2, CAMK2G, GRK2, CTTN, ITPR3, ORAI2, FASLG, IGFBP4,
FBN1, KDR, CDC42, DUOX2, KAT5, MAP2K1, DUOX1, PTEN, EPHX2, SOD3, MYEF2, HSPA4, NPTXR, MAPK1, ELANE, PRDM6, SGCD, SIRPA, MYH10, SORL1, SDC2, CXCL8, CASR, CD68, SERPIND1,
RYR3, LEP, PTH1R, CXCL16, MMP7, DUSP1, FGF23, ARHGEF12, GCH1, SP1, BCL2L1, THBD, HAS2, GSTA4, BEST3, F2RL1, VDR, SLC20A2, IL19, ETS1, MAPK7, ITGA2, DCBLD2, VASN, RETN,
IBSP, MMP3, RBMS1, NR4A3, GSTA1, NT5E, HEY1, PAK1, PTPN12, GLMN, EIF4EBP1, NDUFB9, CYSLTR2, ARHGDIA, GJC1, NPPB, TOR2A, NFE2L2, MAP2K3, MYH9, GSTA3, GSTA2, ANGPT1, KCNJ12, ECE1,
NFATC3, NOXA1, SPON1, PDE3B, PDE4D, ARB2A, S1PR3, SKP2, APOB, NAMPT, RGS3, SP7, ELAVL1, MME, SIRT1, PDE1A, CDH13, CDH2, CX3CL1, PTGES, F8, PTPN1, TRPM3, ARHGAP35, DES,
ABCA1, UCN, SUCLG2, TYK2, CEBPD, GJA5, NFKBIB, HADHB, ADRA1A, RB1, NAB2, PLD2, NR3C1, PKN1, HADHA, COL1A2, TYRO3, YME1L1, NPS, PTPA, ARHGEF25, COMT, CIB1, SAR1A, PARP1,
EDN2, CCN1, FBLN5, GPX4, NGF, GSK3B, CARD17P, SLC12A6, CKLF, KLK1, SLC9A1, EDA, CDKN2A, CACNA1H, PTPRD, SPARC, CBS, PKD1, KCNJ2, NFATC1, RNASEH2A, TNS1, PDCD4, LPA, FURIN,
ARRB2, GPX5, FKBP1A, GPX1, GNA15, TGM2, MYBL2, MCAT, GNA11, IGFBP5, PGM5, PDGFC, PCNP, SPEG, SERPINB1, SERPINC1, MIR21, SMAD7, CDK1, ACKR5, S100A4, CDH5, CCR2, CDK6, ID3,
RAP2B, RAB1B, S1PR1, SELE, GAPDH, PDE1C, ARF3, ADO, HDGF, BCL2, CSRP1, IKBKB, ATP11A, BCAR1, SSPN, TSPO, TRPV4, CACNA1G, DMD, NOS1, CYP11B2, CYP20A1, AGTR2, BMP4, NRP1,
CTNNBIP1, MSN, SERPINA12, MCM6, RAMP3, PRKD1, PPARD, SREBF2, IRAG1, SCPEP1, HAS3, LMNA, AEBP1, LPL, HYLS1, ACTG2, AK6, OGT, GJD3, KLF10, IRF1, ADGRL4, FYN, ZNF699, BIRC5,
TSC2, ADA, ASIC2, STK11, AKT2, TNFSF10, PLA2G10, GSN, PLA2G2A, CTSS, NPR2, MMP12, BTC, ENPP1, RIPK4, SGSM3, NLRP12, CASP9, SMAD4, NF1, FOSL1, KCNAB1, TXN, CCL5, SDC4,
TBX18, RAP1A, MYB, MBP, SYK, RHOB, ODC1, KCNG3, PROS1, TF, UTRN, DDIT3, PCLAF, MYC, GRAP2, GPR180, MRTFA, P4HB, ADAM17, ANO1, DDR2, RPS6, TRPM6, PYGB, PYGL,
P2RY6, FGFR2, HMOX2, PYGM, CD34, HAS1, GZMM, EIF4E, HDAC4, PFN1, RDX, TRPV1, GPBP1, COL3A1, NDST1, MECOM, RGS16, PLCL2, GPR25, SERPINE2, LIPA, HDAC5, EXTL2, TGFB2, HDAC9,
CDKN1C, NES, HSPD1, TPR, PYY, H3-7, MARCKS, MCAM, SCAP, HEYL, NOX3, ADAM10, CCN4, HSP90AA1, SGCG, H3-3B, H3-3A, SSH1, ANGPT2, ISL1, F10, LEPR, ANXA7, ATP2B4, CSK,
CAMK2B, RRAD, PKD2, BMP7, LSM1, ARAP1, CRK, S1PR4, CX3CR1, CTSD, KCNA10, HSD11B1, SST, PLCH1, HSD11B2, IGFBP2, PPIG, AR, S100B, ITLN1, CD40LG, MIF, SLC22A3, CAV3, CAMK2N2,
PAPPA, CYP1B1, NQO1, PDGFD, GFAP, CACNA1S, FBLN1, OSM, FOXO4, ACVRL1, MYH1, PDLIM5, TNFRSF12A, RTKN, RAPGEF3, ITGB1, NEXN, RCAN1, SLC29A2, CASP8, TCF21, NHERF1, ITGAV, CXCL10, GRK5,
SLC22A8, EREG, KCNK6, BSG, CTSA, CAMK2D, HTR1D, CTF1, ADCY6, PI3, ITGB3, YY1, DDIAS, ANO2, SKI, IGFBP7, RASA1, MNX1, ID2, FLNA, ADCYAP1, RGS4, MAP2K6, CA2, GPR135,
ATF1, MMP13, DROSHA, MFGE8, ARHGEF1, TIE1, ATR, S100A13, TLR2, SAA4, NBN, RYR2, IL18, MEF2A, EZR, WFDC1, GPR85, CHKA, P2RX4, PRR11, DPP4, AZU1, TRIM39-RPP21, CLCA4, RFC2,
TGFB3, E2F1, ANXA6, MET, IQGAP1, PDE1B, RASL11B, TCF4, WTAP, S100A11, ATIC, APOA1, TNFRSF1A, CSN1S1, TRPM8, CCNB1, NANP, RPS6KA1, GHSR, MB, NOTCH2NLA, YWHAG, COMP, MMP25, SOCS3,
SSH3, AAMP, NOTCH2, INPPL1, PIK3CG, THBS2, VAV2, TIMP4, HTRA1, GHRL, REXO4, CLCA2, FHL5, POLDIP3, KCNJ4, KCNQ4, S100A12, CHI3L1, SLC24A4, KRT8, SOAT1, EFNB2, PKD1P6, SLC2A1, NCEH1,
CNOT2, HTR3A, UBE2V2, PNPLA2, MAPK9, ABCG1, CD40, GPR171, LRP6, CAV2, CFL2, MIR221, PLA2G6, YBX1, NOXO1, F9, ADRA2B, PGR, DGKA, SESTD1, CLU, DLL4, FBXO9, SLC20A1, CCNDBP1,
NR1H4, CYS1, HRH1, FOXP2, SLC6A4, SLC24A3, USF1, CDC25A, F7, CA1, NAA30, DICER1, SH3BGR, DAPK3, SLC35G5, TUBA1A, IGF2, REL, GADD45A, DDR1, DKK1, IRS2, CCL7, SCNN1B, CRHR2,
SPRY1, CAST, VLDLR, STK4, IGLJ3, TRA2B, MYL2, HOXC11, SELP, SGCZ, AMY2A, SERPINA13P, RCC1, EGLN2, ACOT7, ATG4B, TAP1, ABCC9, CCL13, USF2, DLL1, XBP1, PIK3CB, IL17A, GNAI3,
AHR, BDKRB2, RGCC, LAMB2, E2F3, AFAP1, AFAP1L1, PTGFR, AFAP1L2, DGKE, NDRG4, SLC9B2, GSS, FHL1, MOSPD3, STIM2, HOXA6, P4HA1, P4HA2, HOXA4, CRHR1, XPNPEP3, MAP3K9, SELENOT, FANCL,
TH, XPNPEP2, SARDH, GRK4, C12orf57, UCN3, CPA2, ZYX, CRH, SVIL, CDX1, MTX1, SUPT20H, GPR79P, S100A6, CDX4, HOXD9, CCDC80, STC2, MS4A1, DGKZ, CA4, TACC3, TPM4, ERP29,
HOXA9, MYO1C, SEC14L2, HSPH1, RALB, SLC36A1, CNGA2, ANGPTL6, RALGDS, BCAT1, AASDHPPT, ATP5PF, MMEL1, ATP2C1, IFITM3, PLOD2, COL21A1, GNB1, DRD3, ZNF266, LPP, RHOBTB1, FNDC1, IGBP1, C19orf48P,
INPP1, TRAF2, GRP, ELL, PFKM, MMP26, GSTP1, MMP10, CPM, IDI1, NTS, C1GALT1C1, RANGAP1, HCN2, PPP1R1A, BMPER, EFEMP2, TIMM44, LARP6, SLC29A1, GMNN, CXCR6, PSMC2, AHNAK, GPR68,
ITGB4, BLVRA, MFAP2, BRINP3, BTG1, COL19A1, NUDT6, NTPCR, CDKN2B, PRP4K, FADS1, TLK1, RPS12, FMN1, CNOT7, OIT3, ZRANB2, BRAP, CAMK2A, IGLV2-8, MAP4K5, HYOU1, PRKD3, DGKQ, CYP26B1,
PLK4, LPXN, HNRNPK, DIO1, FHOD1, COASY, IL33, BANP, SMOC2, SLC22A1, TRAF3, CASS4, CDC14A, TFPI2, CYP24A1, AKT3, NR4A1, GPR12, GPR6, CDH11, LAMC1, ATF5, GPR3, DRD2, PDS5B,
FLOT2, ARAF, CAMKK2, ACD, HOXA5, IGKV1-17, DBH, SPR, MEIS1, PRKCA, IFITM2, APLP2, ASNS, LEMD1, ABCC3, TBK1, SCNN1G, ASIC1, ARF1, MVP, SGPL1, UCN2, PTGDR, TMPRSS11D, P4HTM,
BCKDHB, SNHG12, AFDN, PRDX1, CSNK2A1, PLOD1, S100A10, NPB, MFAP5, NPEPPS, HOXA10, APOD, HTR2C, RNASEL, APOA2, CARD8, KCNN1, PRAC1, S100A2, APP, NAGA, PBX1, HAPLN3, ARHGAP1, FAM3A,
SRRM1, JUNB, HPSE, BMPR1A, S1PR5, CSF1R, COL9A3, ITGB8, MMP16, SREBF1, RALA, MARCHF2, TOB1, OAZ1, CSRP3, ITGB6, ROBO1, PTS, APOC1, MEOX1, ALOX5, SPRR3, MCM7, ATF4, PLA2G2D,
PCSK5, TAS2R30, ANXA11, NKX2-5, PSMD6, LMOD1, PRKAR1A, KEL, ARSB, RBM20, SAA2, DAD1, CREBBP, FAM20B, TACR1, FGFR4, MSX1, COL9A2, PHB1, XPNPEP1, MARK2, TACR3, FGF13, ACVR1B, POPDC1,
SCN5A, TPM2, ITGB7, ALK, COL1A1, LAMP2

Set: vascular smooth muscle
